Organism: Homo sapiens
Source: Human Phenotype Ontology gene annotations

Genes with this phenotype in their diseases (14):
- SEMA3C (semaphorin 3C): Hirschsprung disease (ORPHA:388, frequent)
- ECE1 (endothelin converting enzyme 1): Hirschsprung disease (ORPHA:388, frequent)
- EDNRB (endothelin receptor type B): Hirschsprung disease (ORPHA:388, frequent)
- NRTN (neurturin): Hirschsprung disease (ORPHA:388, frequent)
- RET (ret proto-oncogene): Hirschsprung disease (ORPHA:388, frequent)
- GDNF (glial cell derived neurotrophic factor): Hirschsprung disease (ORPHA:388, frequent)
- SREBF1 (sterol regulatory element binding transcription factor 1): Hirschsprung disease (ORPHA:388, frequent)
- ERBB2 (erb-b2 receptor tyrosine kinase 2): Hirschsprung disease (ORPHA:388, frequent)
- SEMA3D (semaphorin 3D): Hirschsprung disease (ORPHA:388, frequent)
- SMO (smoothened, frizzled class receptor): Hirschsprung disease (ORPHA:388, frequent)
- ERBB3 (erb-b2 receptor tyrosine kinase 3): Hirschsprung disease (ORPHA:388, frequent)
- ATP7A (ATPase copper transporting alpha): Hirschsprung disease (ORPHA:388, frequent)
- ABCD1 (ATP binding cassette subfamily D member 1): Hirschsprung disease (ORPHA:388, frequent)
- EDN3 (endothelin 3): Hirschsprung disease (ORPHA:388, frequent)

Phenotype: Delayed passage of meconium
Failure to pass meconium (the first stool following birth) in the first 48 hours of life.
Identifier: HP:6000224
Parent terms: is a Abnormality of prenatal development or birth
